# positive regulation of mesodermal cell differentiation

Organism: Macaca mulatta
Source: Gene Ontology annotations
Aspect: biological process
Evidence codes: IEA electronic annotation

Any process that activates or increases the frequency, rate or extent of mesodermal cell differentiation.

Genes annotated directly (1):
- GJA1 (gap junction protein alpha 1): involved in, IEA

Further genes annotated to more specific terms (1):
- WNT3A (Wnt family member 3A)

Identifier: GO:1905772
Synonyms: positive regulation of mesoderm cell differentiation; up regulation of mesoderm cell differentiation; up regulation of mesodermal cell differentiation; up-regulation of mesoderm cell differentiation; up-regulation of mesodermal cell differentiation; upregulation of mesoderm cell differentiation
Parent terms: is a positive regulation of cell differentiation; is a regulation of mesodermal cell differentiation
Regulates: positively regulates mesodermal cell differentiation
Child terms with annotated genes: positive regulation of mesodermal cell fate specification (1)
